Organism: Danio rerio
Source: FishEnrichr library GO Biological Process GeneRIF
Set type: genes linked to the term through PubMed papers that mention both

Genes (9):
arl6, bbs1, bbs4, cep131, cep290, creb3l2, kcnj13, kif3a, oca2

Set: regulation of melanosome transport (GO:1902908)
